CCU codon-amino acid adaptor activity
Candida albicans SC5314, Gene Ontology annotations

A triplet codon-amino acid adaptor activity that recognizes a CCU codon.

Identifier: GO:0033421
Synonyms: CCT codon-amino acid adaptor activity
Parent terms: is a triplet codon-amino acid adaptor activity
Aspect: molecular function
Evidence codes: ISM sequence model

Genes annotated directly (1):
- tP(AGG)1 (tRNA-Pro): enables, ISM PMID:9023104
